Organism: Homo sapiens
Source: miEAA, miRWalk GO mature

microRNAs (27):
- hsa-let-7b-5p
- hsa-miR-1-3p
- hsa-miR-124-3p
- hsa-miR-125b-5p
- hsa-miR-145-5p
- hsa-miR-149-5p
- hsa-miR-16-5p
- hsa-miR-18a-5p
- hsa-miR-192-5p
- hsa-miR-193b-3p
- hsa-miR-215-5p
- hsa-miR-25-3p
- hsa-miR-26a-5p
- hsa-miR-26b-5p
- hsa-miR-296-3p
- hsa-miR-29c-3p
- hsa-miR-30c-5p
- hsa-miR-335-5p
- hsa-miR-378a-3p
- hsa-miR-425-3p
- hsa-miR-484
- hsa-miR-542-5p
- hsa-miR-615-3p
- hsa-miR-744-5p
- hsa-miR-760
- hsa-miR-92a-3p
- hsa-miR-93-3p

microRNA set: GO0060828 regulation of canonical wnt receptor signaling pathway
